Claudin
Homo sapiens, Harmonizome dataset InterPro Predicted Protein Domain Annotations

Link: https://www.ebi.ac.uk/interpro/entry/IPR006187
Set type: protein domain
Association: protein-protein domain associations by sequence similarity to domain signatures
Measurement: association by computational motif search

Genes (23):
CLDN1, CLDN10, CLDN11, CLDN14, CLDN15, CLDN16, CLDN17, CLDN18, CLDN19, CLDN2, CLDN20, CLDN22, CLDN23, CLDN24, CLDN25, CLDN3, CLDN4, CLDN5, CLDN6, CLDN7, CLDN8, CLDN9, TMEM235
